Gene list: fasl
Species: Homo sapiens
Database: Harmonizome dataset GeneRIF Biological Term Annotations
Set type: biological term
Association: gene-biological term associations from literature-supported statements describing functions of genes
Measurement: association by literature curation

Genes (83):
GRB2, ESR1, CASP9, PRF1, TNFRSF10B, CRH, TP53, FASLG, WWP2, KLRK1, FOXO3, PGF, MIR20A, KRT18, BIRC5, IL6, HMOX1, TNFRSF6B, NFATC1, SELL, MME, VDR, CD44, NFKB1, KISS1R,
CDKN1A, MMP2, PTGS2, PSTPIP1, RPSA, CASP3, CFLAR, IL18, ELAVL1, CASP8, ADAM10, AFP, IL1RN, NOS2, MAP2K7, GZMB, FCGR2B, PLG, IL1A, EGR3, PRKCQ, CTNNB1, TNF, CALR, MAPK8,
TNFSF11, MMP3, TIMP3, SPPL2A, IL1B, TNFRSF11A, TMSB4X, BCL2, CCN1, ADAM15, RECK, PPARG, CXCL8, BAX, AKT1, CEBPB, XIAP, TCF7L2, MAP3K11, CD274, ICAM1, TF, MAPK1, EGR2, FAS,
MYC, TNFSF10, MMP7, TGFB1, IFNA1, TNFSF15, MIR21, IL10
